Organism: Homo sapiens
Source: GTRD 20.06 (part 4 of 4)
Method: at least one ChIP-seq meta-cluster of the factor in the promoter, -1000 to +100 bp from the transcription start site

Bound genes, continued:
PRKAR1B, PRKAR2A-AS1, PRKCA, PRKCB, PRKCE, PRKCG, PRKCH, PRKCI, PRKCQ-AS1, PRKCSH, PRKD2, PRKD3, PRKDC, PRKG2-AS1, PRKRA, PRLR, PRM1, PRMT1, PRMT2, PRMT3, PRMT5, PRMT7, PRMT9, PRNP, PRO1804,
PROCA1, PROCR, PROM1, PRORP, PROS1, PROSER1, PROSER2-AS1, PROSER3, PROX1-AS1, PROX2, PRP4K, PRPF31, PRPF38A, PRPF38AP2, PRPF38B, PRPF40A, PRPF40B, PRPF6, PRPS1, PRPSAP1, PRPSAP2, PRR11P1, PRR13, PRR14, PRR14L,
PRR16, PRR3, PRR5L, PRR7, PRRC1, PRRC2A, PRRC2C, PRRG1, PRRG4, PRRT1, PRSS16, PRSS2, PRSS21, PRSS27, PRSS8, PRTG, PRXL2A, PRXL2C, PSAP, PSCA, PSD, PSD4, PSEN1, PSEN2, PSENEN,
PSG11, PSKH1, PSMA3, PSMA3-AS1, PSMA7, PSMB1, PSMB10, PSMB11, PSMB3, PSMB5, PSMB7, PSMC3, PSMC3IP, PSMC5, PSMC6, PSMD1, PSMD12, PSMD14, PSMD2, PSMD3, PSMD4, PSMD5, PSMD6-AS1, PSMD7, PSMD7-DT,
PSMD8, PSMD9, PSME1, PSME2, PSME2P6, PSME3, PSME3IP1, PSME4, PSMG2, PSMG4, PSRC1, PSTK, PSTPIP1, PSTPIP2, PTAFR, PTAR1, PTBP1, PTBP2, PTBP3, PTCD1, PTCD2, PTCD3, PTCH1, PTDSS2, PTEN,
PTGDS, PTGER4, PTGES, PTGR1, PTGS1, PTH1R, PTH2R, PTK2, PTK2B, PTMA, PTOV1, PTOV1-AS1, PTP4A1, PTPDC1, PTPMT1, PTPN12, PTPN18, PTPN2, PTPN22, PTPN23, PTPN7, PTPRA, PTPRB, PTPRC, PTPRF,
PTPRH, PTPRJ, PTPRM, PTPRN2, PTPRQ, PTPRS, PTPRU, PTPRVP, PTPRZ1, PTS, PTTG1IP, PTTG1P2, PUF60, PUM1, PUM2, PUM3, PURA, PURB, PURG, PUS1, PUS10, PVT1, PWP1, PWWP2A, PWWP2B,
PWWP3A, PXMP2, PXN, PYGO2, PYM1, PYROXD1, QKI, QNG1, QPCTL, QRICH1, QRSL1, QRSL1P1, QTMAN, R3HDM2, R3HDM2-DT, RAB11AP1, RAB11B, RAB11B-AS1, RAB11FIP3, RAB11FIP5, RAB14, RAB1A, RAB27A, RAB27B, RAB28,
RAB2A, RAB31, RAB33B, RAB33B-AS1, RAB35, RAB35-AS1, RAB3A, RAB3B, RAB3GAP1, RAB3GAP2, RAB3IL1, RAB40C, RAB44, RAB4A-AS1, RAB5A, RAB5B, RAB5C, RAB5IF, RAB7B, RAB8B, RABAC1, RABEP2, RABEPK, RABGAP1, RABGAP1L,
RABGAP1L-AS1, RABGAP1L-DT, RABGEF1, RABGGTB, RABL2A, RABL6, RAC1, RACGAP1, RAD18, RAD21, RAD23B, RAD50, RAD51, RAD51B, RAD51D, RAD52, RAD54L, RAD9A, RAE1, RAET1E, RAI1, RAI14, RALA, RALBP1, RALGAPB,
RALGDS, RALGPS2, RALY, RAMP2, RAN, RANBP1, RANBP17, RANBP3-DT, RANBP9, RANGAP1, RANGRF, RAP1GAP, RAP2C, RAP2C-AS1, RAPGEF2, RAPGEF3, RAPGEF4, RAPGEF4-AS1, RAPGEF5, RAPGEF6, RARG, RARRES2P10, RARRES2P3, RASA1, RASA2,
RASAL1, RASGEF1A, RASGRF1, RASGRP3, RASGRP4, RASIP1, RASL11B, RASSF1-AS1, RASSF2, RASSF3, RASSF5, RASSF7, RASSF8, RAVER2, RB1-DT, RB1CC1, RBBP4, RBBP6, RBBP8, RBCK1, RBL1, RBL2, RBM10, RBM12B, RBM12B-AS1,
RBM12B-DT, RBM14, RBM14-RBM4, RBM15, RBM17, RBM18, RBM19, RBM22, RBM23, RBM24, RBM27, RBM28, RBM3, RBM33, RBM33-DT, RBM34, RBM39, RBM45, RBM47, RBM48, RBM4B, RBM5, RBM6, RBM7, RBMS1,
RBMS3, RBMX, RBP2, RBPJ, RBPMS, RC3H1, RC3H2, RCAN1, RCAN2, RCAN3, RCBTB1, RCBTB2, RCC2-AS1, RCCD1, RCHY1, RCL1, RCN1, RCN3, RCOR2, RCOR3, RDH10, RDH10-AS1, RDH11, RDH12, RDH13,
RDM1, RDXP1, RDXP3, RECQL5, REEP2, REEP4, REEP6, REL, REL-DT, RELB, RELCH, RELT, RERE, RERG, RERGL, RESF1, RETREG2, REV1, REV3L, REXO1, REXO2, REXO4, RFC1, RFC2, RFC4,
RFFL, RFK, RFNG, RFT1, RFX1, RFX2, RFX4, RFX5, RFX5-AS1, RFXAP, RGCC, RGL2, RGR, RGS12, RGS13, RGS14, RGS18, RGS19, RGS20, RGS22, RGS3, RGS4, RGS5, RGS8, RHAG,
RHBDD1, RHBDD3, RHBDF2, RHBDL2, RHCE, RHEB, RHEBL1, RHEX, RHNO1, RHOBTB1, RHOBTB2, RHOBTB3, RHOC, RHOD, RHOF, RHOG, RHOT1, RHOT2, RHOV, RHPN1, RHPN1-AS1, RHPN2, RIBC1, RIC8A, RIC8B,
RICTOR, RIDA, RILPL1, RILPL2, RIMKLB, RIMS1, RIN1, RIN3, RING1, RINL, RIOK3, RIPK2, RIPK3, RIPOR1, RIPOR3, RIT1, RLIG1, RLIMP3, RMC1, RMDN1, RMDN2, RMDN3, RMI2, RMND1, RMND5A,
RMND5B, RMP24, RN7SK, RN7SKP114, RN7SKP116, RN7SKP117, RN7SKP123, RN7SKP144, RN7SKP157, RN7SKP160, RN7SKP168, RN7SKP175, RN7SKP177, RN7SKP18, RN7SKP190, RN7SKP206, RN7SKP22, RN7SKP223, RN7SKP225, RN7SKP248, RN7SKP272, RN7SKP276, RN7SKP32, RN7SKP38, RN7SKP39,
RN7SKP66, RN7SKP97, RN7SL101P, RN7SL108P, RN7SL11P, RN7SL141P, RN7SL149P, RN7SL181P, RN7SL203P, RN7SL218P, RN7SL234P, RN7SL252P, RN7SL26P, RN7SL272P, RN7SL282P, RN7SL284P, RN7SL296P, RN7SL306P, RN7SL326P, RN7SL328P, RN7SL330P, RN7SL346P, RN7SL399P, RN7SL403P, RN7SL415P,
RN7SL449P, RN7SL451P, RN7SL475P, RN7SL478P, RN7SL491P, RN7SL503P, RN7SL510P, RN7SL521P, RN7SL525P, RN7SL530P, RN7SL535P, RN7SL552P, RN7SL575P, RN7SL58P, RN7SL594P, RN7SL648P, RN7SL681P, RN7SL692P, RN7SL736P, RN7SL740P, RN7SL751P, RN7SL774P, RN7SL775P, RN7SL786P, RN7SL79P,
RN7SL802P, RN7SL808P, RN7SL824P, RN7SL837P, RN7SL856P, RN7SL87P, RNA5SP107, RNA5SP129, RNA5SP162, RNA5SP174, RNA5SP178, RNA5SP19, RNA5SP195, RNA5SP20, RNA5SP203, RNA5SP220, RNA5SP249, RNA5SP259, RNA5SP262, RNA5SP264, RNA5SP278, RNA5SP283, RNA5SP284, RNA5SP285, RNA5SP297,
RNA5SP305, RNA5SP320, RNA5SP34, RNA5SP342, RNA5SP345, RNA5SP351, RNA5SP363, RNA5SP394, RNA5SP44, RNA5SP445, RNA5SP524, RNA5SP528, RNA5SP71, RNA5SP94, RNASE4, RNASEH1-DT, RNASEH2A, RNASEH2B, RNASEH2C, RNASEK, RNASEK-C17orf49, RNASET2, RNF10, RNF11, RNF111,
RNF121, RNF123, RNF126, RNF13, RNF138, RNF144B, RNF145, RNF146, RNF151, RNF157-AS1, RNF167, RNF168, RNF169, RNF182, RNF185, RNF186-AS1, RNF19A, RNF19B, RNF212, RNF213, RNF213-AS1, RNF215, RNF216, RNF217, RNF220,
RNF223, RNF227, RNF24, RNF26, RNF31, RNF32, RNF38, RNF40, RNF41, RNF43, RNF44, RNF6, RNFT1-DT, RNH1, RNPC3, RNPC3-DT, RNPEP, RNPEPL1, RNPS1, RNU1-130P, RNU1-16P, RNU1-23P, RNU1-29P, RNU1-30P, RNU1-32P,
RNU1-38P, RNU1-54P, RNU1-57P, RNU1-65P, RNU2-36P, RNU2-45P, RNU2-4P, RNU2-58P, RNU2-62P, RNU2-63P, RNU4-10P, RNU4-2, RNU4-28P, RNU4-30P, RNU4-42P, RNU4-51P, RNU4-68P, RNU4-90P, RNU4ATAC18P, RNU5B-1, RNU6-1, RNU6-1000P, RNU6-1001P, RNU6-1005P, RNU6-1014P,
RNU6-1026P, RNU6-1048P, RNU6-1055P, RNU6-1056P, RNU6-1057P, RNU6-1064P, RNU6-107P, RNU6-1080P, RNU6-1091P, RNU6-1092P, RNU6-1093P, RNU6-1111P, RNU6-1122P, RNU6-1134P, RNU6-1147P, RNU6-114P, RNU6-1172P, RNU6-1181P, RNU6-1188P, RNU6-118P, RNU6-1196P, RNU6-1226P, RNU6-1238P, RNU6-1245P, RNU6-1250P,
RNU6-1252P, RNU6-1273P, RNU6-1279P, RNU6-1289P, RNU6-1290P, RNU6-1306P, RNU6-130P, RNU6-1313P, RNU6-1316P, RNU6-138P, RNU6-143P, RNU6-148P, RNU6-160P, RNU6-165P, RNU6-181P, RNU6-196P, RNU6-197P, RNU6-2, RNU6-204P, RNU6-214P, RNU6-220P, RNU6-221P, RNU6-228P, RNU6-231P, RNU6-236P,
RNU6-239P, RNU6-246P, RNU6-26P, RNU6-271P, RNU6-282P, RNU6-322P, RNU6-331P, RNU6-333P, RNU6-334P, RNU6-338P, RNU6-359P, RNU6-377P, RNU6-380P, RNU6-398P, RNU6-402P, RNU6-406P, RNU6-410P, RNU6-415P, RNU6-418P, RNU6-424P, RNU6-425P, RNU6-426P, RNU6-460P, RNU6-47P, RNU6-481P,
RNU6-486P, RNU6-494P, RNU6-502P, RNU6-509P, RNU6-520P, RNU6-523P, RNU6-527P, RNU6-536P, RNU6-560P, RNU6-562P, RNU6-581P, RNU6-583P, RNU6-5P, RNU6-611P, RNU6-621P, RNU6-628P, RNU6-648P, RNU6-652P, RNU6-661P, RNU6-685P, RNU6-693P, RNU6-6P, RNU6-700P, RNU6-710P, RNU6-720P,
RNU6-723P, RNU6-744P, RNU6-755P, RNU6-759P, RNU6-780P, RNU6-812P, RNU6-817P, RNU6-827P, RNU6-864P, RNU6-9, RNU6-90P, RNU6-911P, RNU6-925P, RNU6-949P, RNU6-956P, RNU6-961P, RNU6-985P, RNU6-992P, RNU6ATAC, RNU6ATAC30P, RNU6ATAC4P, RNU7-1, RNU7-110P, RNU7-120P, RNU7-124P,
RNU7-148P, RNU7-186P, RNU7-196P, RNU7-27P, RNU7-45P, RNU7-54P, RNU7-75P, RNU7-79P, RNVU1-2, RNVU1-27, RNVU1-2A, RNVU1-31, RNVU1-4, RNY1, RNY1P15, RNY3P11, RNY3P4, RNY4, RNY4P25, ROBO1, ROBO3, ROCK1, ROCK2, ROGDI, ROM1,
RP2, RP9P, RPA1, RPA2, RPA3, RPAIN, RPAP1, RPAP2, RPE, RPF1, RPF2, RPF2P1, RPGR, RPGRIP1, RPH3A, RPL10, RPL10AP12, RPL10AP13, RPL11, RPL12P43, RPL12P8, RPL13A, RPL13AP19, RPL13AP21, RPL13AP27,
RPL14, RPL15P11, RPL15P16, RPL15P4, RPL17P7, RPL19, RPL21P127, RPL21P17, RPL21P24, RPL21P28, RPL21P34, RPL21P36, RPL21P62, RPL21P64, RPL21P68, RPL21P76, RPL21P88, RPL23AP1, RPL23AP11, RPL23AP12, RPL23AP14, RPL23AP18, RPL23AP27, RPL23AP39, RPL23AP6,
RPL23P7, RPL23P8, RPL24, RPL26, RPL26P11, RPL26P23, RPL26P33, RPL26P8, RPL27A, RPL27P11, RPL27P2, RPL28, RPL29P1, RPL29P34, RPL3, RPL30, RPL30P12, RPL31, RPL31P10, RPL31P18, RPL31P22, RPL31P23, RPL31P33, RPL31P35, RPL31P38,
RPL31P46, RPL32P26, RPL32P3, RPL34P28, RPL34P30, RPL35A, RPL35AP37, RPL35AP6, RPL36, RPL36A, RPL36A-HNRNPH2, RPL36AL, RPL36P20, RPL37, RPL37AP4, RPL37P11, RPL37P19, RPL37P24, RPL39, RPL3P2, RPL3P8, RPL4P2, RPL5, RPL5P24, RPL5P29,
RPL5P5, RPL6, RPL6P19, RPL6P21, RPL6P27, RPL6P4, RPL7, RPL7A, RPL7AP16, RPL7AP52, RPL7AP67, RPL7AP82, RPL7AP83, RPL7L1, RPL7P1, RPL7P13, RPL7P29, RPL8, RPL8P3, RPL9, RPL9P12, RPL9P13, RPL9P28, RPL9P32, RPLP1,
RPLP2, RPN2, RPP25, RPP40, RPRD1A, RPRD1B, RPS10P10, RPS10P22, RPS11, RPS12P17, RPS13P1, RPS14, RPS15AP12, RPS15AP13, RPS15AP14, RPS15AP17, RPS15AP23, RPS15AP32, RPS15AP4, RPS15P4, RPS16, RPS17, RPS17P1, RPS17P10, RPS17P3,
RPS18, RPS2, RPS21, RPS21-DT, RPS23, RPS23P3, RPS24, RPS25, RPS26, RPS26P24, RPS26P57, RPS27A, RPS27AP11, RPS27AP3, RPS27L, RPS29, RPS29P6, RPS2P23, RPS2P3, RPS2P36, RPS3A, RPS3AP21, RPS3AP22, RPS3AP23, RPS3AP29,
RPS3AP48, RPS3P2, RPS3P3, RPS4XP13, RPS5, RPS6KA1, RPS6KA4, RPS6KB1, RPS6KB2, RPS6P17, RPS6P9, RPS7, RPS8, RPS9, RPSAP12, RPSAP21, RPSAP43, RPSAP47, RPSAP61, RPTOR, RPUSD3, RPUSD4, RRAGB, RRAGC, RRAGD,
RRAS, RRAS2, RRBP1, RRM1, RRM2, RRN3, RRP1B, RRP9, RSBN1, RSBN1L, RSL24D1P3, RSPH1, RSPH1-DT, RSPH3, RSPO2, RSPRY1, RSRP1, RTCA, RTCB, RTEL1-TNFRSF6B, RTF1, RTKN, RTKN2, RTN2, RTN4,
RTN4IP1, RTP3, RTTN, RUBCN, RUFY2, RUFY3, RUFY4, RUNX2, RUSC1, RUSC1-AS1, RUSF1, RUSF1-DT, RUVBL1, RUVBL2, RWDD2A, RWDD4, RXFP1, RXRG, RXYLT1, RYK, RYR1, RYR2, RYR3, S100A14, S100A16,
S100A2, S100A4, S100A5, S100Z, S1PR2, SACK1D, SAFB, SAFB2, SAMD10, SAMD11, SAMD14, SAMD15, SAMD3, SAMD4A, SAMD4B, SAMD7, SAMHD1, SAMM50, SAMSN1, SAMSN1-AS1, SAMTOR, SAP130, SAP18, SAP30, SAP30-DT,
SAP30BP, SAPCD1, SAR1B, SARAF, SARDH, SARS2, SART1, SART3, SASH1, SASS6, SATB1, SAV1, SAXO1, SAXO3, SAXO5, SAXO6, SBF1, SBF2, SBF2-AS1, SBK3, SBNO1-AS1, SCAF1, SCAF11, SCAMP1, SCAMP4,
SCAND1, SCAND3, SCAND3-AS1, SCAP, SCAPER, SCARF2, SCARNA13, SCARNA14, SCARNA17, SCARNA2, SCARNA9, SCCPDH, SCDAL, SCFD1, SCG2, SCIMP, SCIN, SCLT1, SCLY, SCMH1, SCML4, SCN1A, SCN2A, SCN2B, SCN5A,
SCN9A, SCNN1B, SCO2, SCPEP1, SCPPPQ1, SCRG1, SCRIB, SCRN3, SCUBE2, SCYL1, SCYL3, SDAD1P1, SDC2, SDCBP, SDCCAG8, SDF2, SDF2L1, SDF4, SDHA, SDHAF1, SDHAP1, SDHAP2, SDHAP3, SDHAP4, SDHB,
SDHC, SDR16C6P, SDR39U1, SDR42E1, SDSL, SEC13, SEC14L1, SEC14L5, SEC16A, SEC1P, SEC22A, SEC22C, SEC23A, SEC23A-AS1, SEC23B, SEC24A, SEC24B-AS1, SEC31A, SEC61A2, SEC61G-DT, SEC62, SECISBP2, SECISBP2L, SECTM1, SEH1L,
SEL1L2, SEL1L3, SELE, SELENOH, SELENOI, SELENOOLP, SELENOP, SELENOW, SELL, SELP, SEM1, SEMA3A, SEMA4B, SEMA4C, SEMA4D, SEMA6C, SEMA6D, SEMA7A, SENP1, SENP2, SENP3, SENP5, SENP6, SENP7, SEPHS1,
SEPHS1P6, SEPSECS, SEPTIN1, SEPTIN11, SEPTIN4, SEPTIN5, SEPTIN7, SEPTIN7P13, SEPTIN7P2, SEPTIN7P6, SEPTIN8, SEPTIN9, SEPTIN9-DT, SERAC1, SERF2, SERHL2, SERINC2, SERP1, SERP2, SERPINA3, SERPINB1, SERPINB10, SERPINB6, SERPINE1, SERPINE2,
SERPINF1, SERPINI1, SERPINI2, SERTAD2, SERTAD3, SERTAD3-AS1, SESN1, SET, SETD1A, SETD2, SETD5, SETD6, SETD9, SEZ6L, SF1, SF3A1, SF3A2, SF3B1, SF3B2, SF3B3, SF3B4, SFI1, SFPQ, SFR1, SFSWAP,
SFT2D1, SFTPB, SFTPC, SFXN2, SFXN5, SGIP1, SGK1, SGMS1, SGO1, SGO2, SGPL1, SGSM2, SGSM3, SH2B1, SH2D3A, SH2D3C, SH2D5, SH2D6, SH3BGRL2, SH3BGRL3, SH3BP1, SH3BP5-AS1, SH3BP5L, SH3D19, SH3GL1,
SH3PXD2B, SH3YL1, SHANK1, SHARPIN, SHBG, SHC1, SHC2, SHD, SHF, SHFL, SHISA7, SHKBP1, SHLD1, SHLD3, SHMT1, SHOC2, SHPK, SHQ1, SIAE, SIAH1, SIDT2, SIGIRR, SIGLEC15, SIGLEC16, SIGLEC17P,
SIGLEC6, SIK2, SIL1, SIN3A, SINHCAF, SINHCAFP3, SIPA1, SIPA1L2, SIPA1L3, SIRPG, SIRT3, SIRT5, SIRT6, SIVA1, SIX4, SIX5, SKAP1-AS2, SKI, SKIC8, SKP1, SLAMF8, SLBP, SLC10A3, SLC10A7, SLC11A2,
SLC12A1, SLC12A6, SLC12A9, SLC13A1, SLC13A5, SLC15A2, SLC15A4, SLC16A1, SLC16A13, SLC16A7, SLC16A9, SLC17A5, SLC18A1, SLC19A1, SLC1A3, SLC1A6, SLC22A14, SLC22A5, SLC24A1, SLC25A10, SLC25A11, SLC25A13, SLC25A15, SLC25A20, SLC25A23,
SLC25A26, SLC25A27, SLC25A3, SLC25A31, SLC25A32, SLC25A34, SLC25A37, SLC25A39, SLC25A39P2, SLC25A3P1, SLC25A4, SLC25A40, SLC25A41, SLC25A44, SLC25A53, SLC26A1, SLC26A11, SLC26A2, SLC26A3, SLC26A4, SLC26A5, SLC27A2, SLC27A3, SLC27A5, SLC29A1,
SLC29A2, SLC29A3, SLC2A8, SLC2A9, SLC30A4, SLC30A5, SLC30A6, SLC30A7, SLC33A2, SLC34A1, SLC34A2, SLC35A1, SLC35A2, SLC35A5, SLC35B1, SLC35B3, SLC35B4, SLC35D1, SLC35D4, SLC35E1, SLC35E2B, SLC35E3, SLC35E4, SLC35F2, SLC35F4,
SLC35F5, SLC35F6, SLC35H1, SLC36A1, SLC36A4, SLC37A1, SLC37A3, SLC37A4, SLC38A1, SLC38A2, SLC38A5, SLC38A6, SLC38A7, SLC38A9, SLC39A1, SLC39A14, SLC39A6, SLC39A7, SLC39A8, SLC3A2, SLC40A1, SLC41A1, SLC41A2, SLC43A1, SLC43A3,
SLC44A1, SLC44A4, SLC45A4, SLC49A4, SLC4A1, SLC4A11, SLC4A1APP2, SLC4A2, SLC4A5, SLC4A7, SLC50A1, SLC52A3, SLC60A1, SLC66A3, SLC67A1, SLC6A17, SLC6A17-AS1, SLC6A5, SLC6A6, SLC6A7, SLC6A8, SLC71A1, SLC71A2, SLC71A3P, SLC75A1,
SLC7A1, SLC7A11-AS1, SLC7A6, SLC7A6OS, SLC7A7, SLC7A8, SLC8A1, SLC9A1, SLC9A3-OT1, SLC9A5, SLC9A6, SLC9B1, SLC9C2, SLCO1A2, SLCO2B1, SLCO4A1, SLEAR, SLF2, SLFN13, SLIRP, SLITRK2, SLK, SLTM, SLX4, SLX9,
SMAD3, SMAD4, SMAD5-AS1, SMAD7, SMAD9, SMAP1, SMAP2, SMARCA2, SMARCA4, SMARCAL1, SMARCC2, SMARCD1, SMARCD3, SMARCE1, SMC1A, SMC2, SMC4, SMCHD1, SMCO1, SMCO4, SMG1, SMG1P1, SMG1P3, SMG6, SMIM14-DT,
SMIM19, SMIM2-AS1, SMIM20, SMIM23, SMIM26, SMIM29-AS1, SMIM36, SMIM47, SMIM7, SMNDC1, SMO, SMPD4, SMPDL3B, SMTN, SMU1, SMUG1, SMURF1, SMYD2, SMYD3, SMYD5, SNAI3-AS1, SNAP23, SNAP29, SNAP47, SNAPC2,
SNAPIN, SND1, SNF8, SNHG10, SNHG12, SNHG15, SNHG18, SNHG19, SNHG20, SNHG26, SNHG32, SNHG33, SNHG5, SNHG7, SNHG8, SNIP1, SNORA1, SNORA11F, SNORA14B, SNORA16B, SNORA17A, SNORA17B, SNORA18, SNORA23, SNORA24,
SNORA29, SNORA32, SNORA35, SNORA38B, SNORA51, SNORA57, SNORA58B, SNORA62, SNORA63, SNORA63B, SNORA63E, SNORA65, SNORA73A, SNORA74C-1, SNORA78, SNORA8, SNORA80D, SNORA81, SNORD100, SNORD101, SNORD110, SNORD112, SNORD114-18, SNORD114-19, SNORD114-28,
SNORD115-21, SNORD115-46, SNORD116-16, SNORD13, SNORD14, SNORD18A, SNORD19C, SNORD35B, SNORD38D, SNORD48, SNORD5, SNORD50B, SNORD55, SNORD59A, SNORD6, SNORD60, SNORD94, SNRK, SNRNP200, SNRNP27, SNRNP40, SNRNP70, SNRPA1, SNRPB, SNRPC,
SNRPD1, SNRPD2, SNRPD3, SNRPEP8, SNRPF, SNRPG, SNTB2, SNTG1, SNUPN, SNW1, SNX14, SNX16, SNX19, SNX2, SNX24, SNX25, SNX29, SNX30, SNX30-DT, SNX33, SNX4, SNX5, SNX6, SNX8, SNX9,
SOCS2, SOCS3, SOCS4, SOCS5, SOCS6, SOD1, SOD2, SORBS2, SORD, SORD2P, SORL1, SORT1, SOS1, SOX12, SOX13, SOX18, SOX2-OT, SOX30, SOX5, SOX6, SOX9-AS1, SP1, SP140, SP2, SP6,
SPACA7BP, SPACA9, SPAG1, SPAG17, SPAG4, SPAG5, SPAG6, SPAG7, SPAST, SPATA1, SPATA17, SPATA2, SPATA21, SPATA22, SPATA24, SPATA2L, SPATA41, SPATA7, SPATC1, SPC24, SPC25, SPCS2, SPCS3, SPDL1, SPDYA,
SPECC1, SPEF2, SPEN, SPG11, SPG21, SPHK1, SPIC, SPICE1, SPICP4, SPIDR, SPIN1, SPINK2, SPINT1, SPIRE1, SPIRE2, SPMIP11, SPMIP3, SPMIP9, SPN, SPOCK2, SPON2, SPOP, SPPL2A, SPPL2B, SPPL3,
SPRED1, SPRR2D, SPRY2, SPRY4, SPRYD7, SPSB3, SPTAN1, SPTBN4, SPTBN5, SPTLC1, SQOR, SQSTM1, SRA1, SRCIN1, SRD5A1, SRD5A3-AS1, SREBF1, SREBF2, SREK1IP1, SRGAP2, SRGAP3, SRGAP3-AS4, SRI, SRMS, SRP14-DT,
SRP14P3, SRP19, SRP68, SRP72P2, SRP9, SRPK1, SRPK2, SRPRA, SRPRB, SRR, SRRM1, SRRM2, SRRM2-AS1, SRRM5, SRRT, SRSF1, SRSF10, SRSF11, SRSF2, SRSF3, SRSF4, SRSF7, SRSF8, SRSF9, SS18L1,
SSBP1, SSBP2, SSC4D, SSH1, SSH2, SSPN-AS1, SSR1, SSR1P2, SSR3, SSR4, SSRP1, SSTR5-AS1, SSU72P1, SSUH2, ST14, ST18, ST20, ST3GAL1, ST3GAL5, ST6GAL1, ST6GALNAC1, ST6GALNAC2, ST6GALNAC6-1, ST7-AS2, ST7-OT4,
ST8SIA6-AS1, STAB1, STAB2, STAG2, STAG3, STAM2, STAMBP, STAP2, STAR, STARD3, STARD6, STARD7, STAT1, STAT2, STAT4-AS1, STAT5A, STAT6, STATH, STAU1, STC1, STC2, STEEP1, STIL, STIM1, STIM2,
STING1, STK10, STK17A, STK17B, STK25, STK32A, STK32C, STK33, STK35, STK4, STK4-DT, STMN1, STMN2, STMN3, STN1, STOML1, STOML2, STON2, STOX1, STPG1, STRA6, STRADA, STRADB, STRAP, STRIP1,
STRN4, STT3A, STUB1, STUB1-DT, STX10, STX11, STX12, STX16, STX17, STX18, STX18-AS1, STX2, STX3, STX5-DT, STX7, STXBP3, STXBP5, STYK1, SUCLG1, SUCO, SUGCT-AS1, SUGP1, SUGP2, SUGT1P2, SUGT1P3,
SUGT1P4-STRA6LP-CCDC180, SULF1, SULT1A2, SULT1C2, SUMF2, SUMO3, SUN1, SUN2, SUN3, SUPT16H, SUPT4H1, SUPT6H, SUPV3L1, SUSD1, SUV39H1, SUV39H2, SUZ12, SVBP, SVEP1, SVOPL, SYBU, SYCE1L, SYCP1, SYCP2, SYCP2L,
SYDE2, SYF2, SYK, SYNCRIP, SYNE1, SYNE2, SYNGAP1, SYNGR1, SYNJ1, SYNPO2, SYNRG, SYS1, SYS1-DBNDD2, SYT1, SYT11, SYT14, SYT17, SYT3, SYT5, SYT8, SYT9-AS1, SYTL1, SYTL3, SZRD1, TAAR3P,
TAAR5, TAAR6, TAB1, TAB2, TAB3, TAC4, TACC3, TACO1, TACR1-AS1, TADA2A, TAF1, TAF12, TAF1C, TAF1D, TAF4, TAF4B, TAF5, TAF5L, TAF6, TAF6L, TAF7, TAF7L, TAF8, TAFA2, TAFAZZIN,
TAGAP-AS1, TANC2, TANGO6, TANK, TAOK1, TAOK3, TAP2, TAPT1, TARBP1, TARDBP, TARS2, TARS2P1, TAS1R1, TAS2R3, TAS2R30, TAS2R62P, TASL, TASOR2, TAT, TAX1BP1, TAX1BP1-AS1, TBC1D1, TBC1D10A, TBC1D12, TBC1D13,
TBC1D14, TBC1D15, TBC1D16, TBC1D17, TBC1D2, TBC1D22A, TBC1D23, TBC1D24, TBC1D25, TBC1D29P, TBC1D30, TBC1D31, TBC1D32, TBC1D5, TBC1D9B, TBCC, TBCCD1, TBCD, TBILA, TBK1, TBL1X, TBL1XR1, TBL2, TBR1, TBX15,
TBX18, TBX2, TBX4, TCAF1, TCAIM, TCEA2, TCERG1, TCF12, TCF25, TCF3, TCF4, TCHH, TCHP, TCIRG1, TCN1, TCP1, TCP11L1, TCP11L2, TCP11X3P, TCP1P3, TCTA, TCTN1, TDP1, TDP2, TDRD15,
TDRD3, TDRG1, TDRKH-AS1, TEAD1, TEAD1-AS1, TEAD2, TEAD3, TEC, TECPR1, TECR, TECTA, TEDC1, TEF, TEKT1, TELO2, Telomerase-vert, TENM3, TENT4A, TENT4B, TENT5B, TEP1, TERC, TERF1, TERF2, TESC,
TESK1, TET1, TET2, TET3, TEX10, TEX101, TEX19, TEX2, TEX22, TEX30, TEX35, TEX38, TEX9, TFAP2A, TFDP2, TFE3, TFEB, TFEC, TFF2, TFG, TFPT, TFRC, TG, TGFB1, TGFB2-OT1,
TGFBI, TGFBR3, TGIF1, TGM4, TGM5, TGOLN2, TGS1, TH2LCRR, THADA, THAP12, THAP2, THAP3, THAP3P1, THAP4, THAP5, THAP6, THAP7, THAP7-AS1, THAP8, THBS3, THEMIS, THNSL2, THOC5, THOC7, THPO,
THRA, THRAP3P2, THSD7B, THUMPD2, THUMPD3-AS1, THYN1, TIA1, TIAL1, TIAM2, TICRR, TIFAB-AS1, TIGAR, TIGD2, TIGD4, TIGD5, TIGD6, TIGD7, TIMELESS, TIMM10, TIMM13, TIMM17A, TIMM17B, TIMM22, TIMM50, TIMM8A,
TIMM9, TIMMDC1, TINAGL1, TIPARP, TIPE2, TJAP1, TJP2, TK2, TKFC, TKT, TLCD3B, TLCD4, TLE1, TLE5, TLK2, TLNRD1, TLR1, TLR10, TLR5, TLR6, TLR7, TLX1, TLX1NB, TM2D2, TM4SF18,
TM4SF19, TM4SF19-AS1, TM6SF2, TM9SF1, TM9SF4, TMA16, TMBIM1, TMBIM6, TMC1, TMC4, TMC5-AS1, TMC6, TMC7, TMC8, TMCC2, TMCO1, TMCO2, TMCO4, TMCO5A, TMCO6, TMED1, TMED10, TMED2, TMED3, TMED7,
TMED7-TICAM2, TMED9, TMEFF1, TMEM100, TMEM101, TMEM109-DT, TMEM11, TMEM11-DT, TMEM117, TMEM119, TMEM120A, TMEM125, TMEM126A, TMEM127, TMEM130, TMEM131, TMEM132D-AS2, TMEM134, TMEM135, TMEM138, TMEM139, TMEM140, TMEM141, TMEM143, TMEM14B,
TMEM150A, TMEM156, TMEM160, TMEM161A, TMEM161B, TMEM164, TMEM167A, TMEM167B, TMEM168, TMEM170A, TMEM174, TMEM178A, TMEM179B, TMEM18, TMEM18-DT, TMEM181, TMEM182, TMEM183A, TMEM184C, TMEM186, TMEM187, TMEM192, TMEM198, TMEM198B, TMEM200B,
TMEM201, TMEM205, TMEM212, TMEM214, TMEM219, TMEM221, TMEM222, TMEM229B, TMEM232, TMEM238, TMEM243, TMEM245, TMEM246-AS1, TMEM250, TMEM254, TMEM258, TMEM259, TMEM26, TMEM260, TMEM268, TMEM33, TMEM35B, TMEM37, TMEM38B, TMEM39A,
TMEM39B, TMEM40, TMEM44, TMEM45A, TMEM47, TMEM50B, TMEM51, TMEM51-AS1, TMEM53, TMEM54, TMEM63A, TMEM63B, TMEM64, TMEM67, TMEM69, TMEM70, TMEM72, TMEM79, TMEM80, TMEM87A, TMEM8B, TMEM9, TMEM91, TMEM94, TMEM97,
TMIGD3, TMLHE, TMPPE, TMPRSS11A, TMPRSS11CP, TMPRSS11GP, TMPRSS3, TMSB10, TMSB4XP4, TMTC1, TMUB2, TNFAIP1, TNFAIP2, TNFAIP3, TNFRSF10A, TNFRSF10B, TNFRSF12A, TNFRSF1A, TNFRSF1B, TNFRSF4, TNFRSF9, TNFSF13B, TNFSF15, TNFSF4, TNFSF9,
TNIK, TNIP1, TNIP3, TNK2, TNKS, TNKS2-DT, TNNC2, TNNI3K, TNNT1, TNNT2, TNPO2, TNPO3, TNRC18, TNRC6C, TNS2, TNS4, TNXB, TOB1, TOB1-AS1, TOE1, TOGARAM1, TOGARAM2, TOM1L1, TOMM20, TOMM20P2,
TOMM20P3, TOMM40, TOMM5, TOMM6, TOMM6P1, TOMM70, TOP1, TOP1MT, TOP2A, TOP2B, TOP3A, TOP3B, TOP6BL, TOPBP1, TOR1A, TOR2A, TOR4A, TP53AIP1, TP53BP1, TP53BP2, TP53I3, TP53RK, TP53TG5, TPBG, TPCN1,
TPCN2, TPD52, TPD52L1, TPD52L2, TPGS2, TPI1P2, TPK1, TPM3, TPM4, TPP1, TPR, TPRA1, TPRG1LP1, TPRN, TPRXL, TPST2, TPT1, TPTE2, TPTEP1, TPX2, TRA2A, TRA2B, TRABD, TRAF3IP2, TRAF3IP3,
TRAF4, TRAF7, TRAIP, TRAJ17, TRAJ37, TRAJ7, TRAK1, TRAM2, TRAM2-AS1, TRAPPC12, TRAPPC13, TRAPPC14, TRAPPC2, TRAPPC3, TRAPPC4, TRAPPC6A, TRAPPC8, TRAPPC9, TRAV26-1, TRAV8-4, TRBV12-5, TRBV18, TRBV29-1, TRBV6-8, TRBV7-7,
TRBV8-1, TRDD1, TRDMT1, TRDN, TREH, TREML1, TRERF1, TREX1, TRGV11, TRHDE, TRIB1, TRIB2, TRIM15, TRIM16, TRIM2, TRIM21, TRIM22, TRIM23, TRIM25, TRIM28, TRIM29, TRIM32, TRIM33, TRIM34, TRIM37,
TRIM39, TRIM4, TRIM41, TRIM45, TRIM46, TRIM47, TRIM5, TRIM50, TRIM54, TRIM55, TRIM59, TRIM59-IFT80, TRIM6, TRIM6-TRIM34, TRIM60, TRIM62, TRIM63, TRIM64C, TRIM66, TRIM69, TRIM7, TRIML2, TRIO, TRIOBP, TRIP10,
TRIP11, TRIP13, TRIP4, TRIP6, TRIQK, TRMO, TRMT1, TRMT10A, TRMT10C, TRMT11, TRMT112, TRMT13, TRMT2A, TRMT2B, TRMT44, TRMT5, TRNAU1AP, TRNT1, TROAP, TRPA1, TRPC4AP, TRPC5, TRPC6P7, TRPC7, TRPM4,
TRPM7, TRPS1, TRPT1, TRRAP, TRUB1, TRUB2, TSACC, TSC1, TSC22D1, TSC22D1-AS1, TSC22D3, TSC22D4, TSEN2, TSEN34, TSG101, TSGA10, TSHB, TSHR, TSHZ1, TSKU, TSKU-AS1, TSLIG1, TSLIG3C, TSNAXIP1, TSPAN1,
TSPAN10, TSPAN14, TSPAN15, TSPAN2, TSPAN31, TSPAN8, TSPO2, TSPOAP1-AS1, TSPYL4, TSPYL6, TSR1, TSSC2, TSSC4, TSSK3, TSSK6, TSTD2, TTC1, TTC12, TTC14, TTC14-DT, TTC16, TTC17, TTC19, TTC21A, TTC21B,
TTC29, TTC3, TTC31, TTC32, TTC38, TTC39A, TTC6, TTC7B, TTC9B, TTI2, TTLL12, TTLL13, TTLL3, TTLL6, TTLL7, TTLL7-IT1, TTLL9, TTN, TTYH1, TTYH3, TUBA1A, TUBA1C, TUBA3D, TUBA3FP, TUBA8,
TUBB3, TUBB4B, TUBB6, TUBB8, TUBBP1, TUBD1, TUBG1, TUBGCP2, TUBGCP5, TUFM, TUFT1, TULP2, TULP3, TULP4, TUT4, TWF1, TWF2, TWF2-DT, TXK, TXLNA, TXLNB, TXN, TXN2, TXNDC11, TXNDC12,
TXNDC15, TXNDC16, TXNDC17, TXNDC2, TXNDC5, TXNDC9, TXNDC9P1, TXNL1, TXNL4B, TXNRD1, TXNRD1-AS1, TXNRD2, TYMS, TYR, TYW5, U2AF1L4, U2AF2, U2SURP, U2SURP-AS1, U47924.2, U6, U91328.3, UACA, UAP1, UBA5,
UBA52, UBA6, UBA6-DT, UBAC1, UBAC2, UBALD2, UBAP2, UBAP2L, UBASH3B, UBB, UBC, UBE2D1, UBE2D2, UBE2D3, UBE2D4, UBE2E1, UBE2F, UBE2F-SCLY, UBE2H, UBE2I, UBE2J1, UBE2J2, UBE2L5, UBE2M, UBE2N,
UBE2O, UBE2Q1, UBE2S, UBE2V1, UBE2V2P4, UBE2Z, UBE3A, UBE3B, UBE3C, UBE3D, UBE4A, UBE4B, UBFD1, UBIAD1, UBL4A, UBL7, UBLCP1, UBN1, UBN2, UBOX5, UBP1, UBQLN4, UBR1, UBR3, UBR4,
UBR5, UBTD1, UBTF, UBXN1, UBXN2A, UBXN2B, UBXN4, UBXN7, UBXN8, UCKL1-AS1, UCN3, UEVLD, UFC1, UFD1, UFL1, UFSP1, UGDH, UGDH-AS1, UGGT2, UGP2, UGT2B15, UGT2B26P, UGT8, UHMK1, UHRF2,
UIMC1, ULBP2, UMLILO, UMOD, UMPS, UNC119, UNC13B, UNC13D, UNC79, UNG, UNKL, UPF1, UPF2, UPK3B, UPP2, UQCC1, UQCC2, UQCC5, UQCC6, UQCRB, UQCRC2P1, UQCRQ, URB1, URB2, URGCP,
URI1, URM1, UROS, USB1, USF1, USF2, USH1G, USH2A, USP1, USP15, USP19, USP2, USP2-AS1, USP21, USP24, USP25, USP28, USP3, USP32P1, USP33, USP34, USP34-DT, USP36, USP37, USP4,
USP40, USP41P, USP44, USP45, USP47, USP48, USP5, USP51, USP53, USP6NL, USP7, USP8, UST, UTP14A, UTP18, UTP23, UTP3, UTRN, UTS2B, UVSSA, UXS1, UXT, UXT-AS1, VAMP2, VAMP4,
VANGL1, VANGL2, VARS1, VARS2, VASH1, VASH2, VASP, VAT1, VAT1L, VCAN-AS1, VCF1, VCL, VCPIP1, VDAC2, VDAC3, VEGFA, VEGFB, VEPH1, VEZF1, VGLL4, VHL, VILL, VIM, VIPAS39, VIRMA,
VKORC1, VKORC1L1, VMA21, VMP1, VN1R12P, VN1R40P, VN1R70P, VN2R9P, VOPP1, VPS13A-AS1, VPS13B, VPS13B-DT, VPS13C, VPS13D, VPS26A, VPS26BP1, VPS26C, VPS37A, VPS37C, VPS41, VPS45, VPS4A, VPS4B, VPS50, VPS51,
VPS52, VPS72, VPS8, VPS9D1, VRK2, VRK3, VSIG10L, VSTM2A, VSTM4, VSTM5, VTA1, VTI1A, VTRNA1-1, VWA3A, VWA5B1, VWA5B2, VWA7, WAC, WARS2, WARS2-AS1, WASF2, WASH3P, WASHC2C, WASHC2FP, WASHC4,
WBP11, WBP4, WDFY3, WDFY3-AS2, WDHD1, WDR11, WDR11-DT, WDR12, WDR13, WDR18, WDR19, WDR20, WDR24, WDR27, WDR33, WDR35-DT, WDR36, WDR37, WDR41, WDR46, WDR49, WDR5, WDR54, WDR55, WDR59,
WDR5B, WDR5B-DT, WDR62, WDR64, WDR7, WDR73, WDR74, WDR77, WDR81, WDR83, WDR83OS, WDR89, WDR90, WDR91, WDR93, WEE1, WEE2, WEE2-AS1, WFDC1, WFDC21P, WFDC3, WFIKKN1, WHAMM, WHR1, WIF1,
WIPF1, WIPF2, WIPI1, WIZ, WNK1, WNK2, WNK4, WNT11, WNT5B, WNT7A, WRAP73, WRN, WSB1, WSB2, WSCD2, WT1, WT1-AS, WWP1, WWP1-AS1, WWP2, XBP1, XG, XIRP2, XKR3, XPA,
XPC, XPNPEP1, XPO5, XPO6, XPO7, XPOT, XPR1, XRCC1, XRCC2, XRCC4, XRRA1, XXYLT1, YAE1, YAF2, YARS1, YARS2, YBX3, YIF1A, YIPF3, YIPF4, YJU2, YJU2B, YKT6, YLPM1, YPEL2,
YPEL5, YPEL5P2, YRDC, YTHDC1, YTHDF2, YTHDF3, YWHAH, YWHAQ, YWHAQP9, YY1, YY1AP1, Y_RNA, Z82244.1, Z93930.2, Z95331.1, Z97198.1, Z98884.1, Z99758.1, Z99774.1, ZACN, ZBBX, ZBED5, ZBED5-AS1, ZBED6, ZBED8,
ZBTB14, ZBTB16, ZBTB17, ZBTB20, ZBTB21, ZBTB3, ZBTB35, ZBTB38, ZBTB39, ZBTB41, ZBTB7A, ZBTB7B, ZBTB9, ZC2HC1B, ZC3H10, ZC3H11A, ZC3H11D, ZC3H12C, ZC3H14, ZC3H15, ZC3H18, ZC3H4, ZC3H6, ZC3H7A, ZC3H7B,
ZC3H8, ZCCHC17, ZCCHC2, ZCCHC7, ZCCHC8, ZCCHC9, ZCWPW1, ZCWPW2, ZDHHC12, ZDHHC14, ZDHHC18, ZDHHC20, ZDHHC3, ZDHHC4, ZDHHC6, ZDHHC8BP, ZEB1, ZEB2, ZEB2-AS1, ZER1, ZFAND2A, ZFAND2A-DT, ZFAND3, ZFAND5, ZFAND6,
ZFAT, ZFC3H1, ZFHX3-AS1, ZFHX4, ZFP2, ZFP36L1, ZFP64, ZFP69, ZFP69B, ZFP90, ZFPL1, ZFPM2, ZFR, ZFR2, ZFTA, ZFTRAF1, ZFYVE16, ZFYVE19, ZFYVE28, ZFYVE9, ZHX1, ZHX1-C8orf76, ZHX3, ZIC2, ZIM2-AS1,
ZKSCAN2, ZKSCAN2-DT, ZMAT3, ZMIZ1, ZMIZ1-AS1, ZMIZ2, ZMPSTE24, ZMYM1, ZMYM4, ZMYM6, ZMYND10, ZMYND11, ZMYND12, ZMYND19, ZMYND8, ZNF10, ZNF100, ZNF101, ZNF106, ZNF107, ZNF12, ZNF121, ZNF124, ZNF136, ZNF138,
ZNF14, ZNF142, ZNF143, ZNF146, ZNF148, ZNF155, ZNF160, ZNF169, ZNF180, ZNF181, ZNF184, ZNF19, ZNF20, ZNF207, ZNF213, ZNF213-AS1, ZNF215, ZNF217, ZNF22-AS1, ZNF221, ZNF229, ZNF230, ZNF236, ZNF24, ZNF248,
ZNF250, ZNF251, ZNF252P, ZNF252P-AS1, ZNF260, ZNF263, ZNF267, ZNF268, ZNF271P, ZNF274, ZNF276, ZNF277, ZNF277-AS1, ZNF280D, ZNF295-AS1, ZNF3, ZNF300, ZNF302, ZNF317, ZNF319, ZNF320, ZNF321P, ZNF322, ZNF326, ZNF333,
ZNF334, ZNF335, ZNF337, ZNF337-AS1, ZNF33A, ZNF33B, ZNF343, ZNF346, ZNF365, ZNF383, ZNF384, ZNF385B, ZNF385D-AS1, ZNF391, ZNF394, ZNF395, ZNF397, ZNF398, ZNF407, ZNF407-AS1, ZNF408, ZNF41, ZNF414, ZNF415, ZNF418,
ZNF420, ZNF425, ZNF426, ZNF426-DT, ZNF428, ZNF430, ZNF431, ZNF432, ZNF433, ZNF436, ZNF436-AS1, ZNF438, ZNF44, ZNF440, ZNF442, ZNF443, ZNF444, ZNF445, ZNF446, ZNF451, ZNF461, ZNF462, ZNF479, ZNF48, ZNF487,
ZNF496, ZNF500, ZNF507, ZNF510, ZNF512, ZNF514, ZNF518A, ZNF518B, ZNF521, ZNF524, ZNF540, ZNF542P, ZNF543, ZNF544, ZNF546, ZNF557, ZNF565, ZNF566-AS1, ZNF56P, ZNF57, ZNF570, ZNF571, ZNF574, ZNF576, ZNF582,
ZNF582-DT, ZNF583, ZNF584, ZNF587, ZNF594, ZNF595, ZNF598, ZNF600, ZNF605, ZNF606, ZNF606-AS1, ZNF607, ZNF608, ZNF609, ZNF615, ZNF616, ZNF621, ZNF622, ZNF623, ZNF625, ZNF627, ZNF630, ZNF638, ZNF644, ZNF649-AS1,
ZNF652, ZNF653, ZNF654, ZNF655, ZNF662, ZNF664, ZNF667, ZNF669, ZNF672, ZNF675, ZNF682, ZNF683, ZNF684, ZNF689, ZNF691, ZNF691-DT, ZNF692, ZNF696, ZNF699, ZNF7, ZNF702P, ZNF710, ZNF711, ZNF713, ZNF714,
ZNF717, ZNF721, ZNF747, ZNF749, ZNF75A, ZNF76, ZNF765, ZNF767P, ZNF768, ZNF770, ZNF771, ZNF775, ZNF776, ZNF778-DT, ZNF780A, ZNF784, ZNF785, ZNF786, ZNF787, ZNF789, ZNF79, ZNF805, ZNF814, ZNF821, ZNF83,
ZNF833P, ZNF836, ZNF837, ZNF839, ZNF862, ZNF92, ZNF93, ZNG1E, ZNHIT3, ZNHIT6, ZNRF1, ZNRF2, ZPLD1, ZRANB2, ZRANB2-DT, ZSCAN10, ZSCAN2, ZSCAN29, ZSCAN30, ZSCAN31, ZSCAN5DP, ZSCAN9, ZSWIM5, ZSWIM7, ZSWIM9,
ZWILCH, ZWINT, ZXDA, ZXDC, ZYG11B, ZZZ3

Factor: NUP98 (nucleoporin 98 and 96 precursor)
